abnormal left subclavian artery morphology
Mus musculus, Mouse Genome Informatics, Mammalian Phenotype annotations of single-gene genotypes

any structural anomaly of the artery that extends from the aortic arch to the left side of the body

Identifier: MP:0010488
Synonyms: abnormal LSCA morphology
Parent terms: is a abnormal subclavian artery morphology
Child terms with annotated genes: isolation of the left subclavian artery (1); retroesophageal left subclavian artery (7)

Genes whose perturbation gives this phenotype (15):
- b2b2739Clo: b2b2739Clo/b2b2739Clo
- Qsox1 (quiescin Q6 sulfhydryl oxidase 1): Qsox1<b2b2673Clo>/Qsox1<b2b2673Clo>
- Pdgfrb (platelet derived growth factor receptor, beta polypeptide): Pdgfrb<b2b2903Clo>/Pdgfrb<b2b2903Clo>
- Prdm1 (PR domain containing 1, with ZNF domain): Prdm1<b2b1765Clo>/Prdm1<b2b1765Clo>
- b2b2821Clo: b2b2821Clo/b2b2821Clo
- Aldh1a2 (aldehyde dehydrogenase family 1, subfamily A2): Aldh1a2<tm1Dll>/Aldh1a2<tm1Dll> PMID:12563036; Aldh1a2<tm1Dll>/Aldh1a2<tm1Ipc> PMID:12563036
- Amn (amnionless): Amn<b2b2259Clo>/Amn<b2b2259Clo>
- Plxnd1 (plexin D1): Plxnd1<tm1Joe>/Plxnd1<tm1Joe> PMID:15239958; Plxnd1<b2b3150Clo>/Plxnd1<b2b3150Clo>
- Ermp1 (endoplasmic reticulum metallopeptidase 1): Ermp1<b2b2633Clo>/Ermp1<b2b2633Clo>
- b2b2736Clo: b2b2736Clo/b2b2736Clo
- b2b2588Clo: b2b2588Clo/b2b2588Clo
- Rere (arginine glutamic acid dipeptide (RE) repeats): Rere<eyes3>/Rere<om> PMID:23451234
- b2b2736.2Clo: b2b2736.2Clo/b2b2736.2Clo
- Mgrn1 (mahogunin, ring finger 1): Mgrn1<md-nc>/Mgrn1<md-nc> PMID:17075880; Mgrn1<md-2J>/Mgrn1<md-2J> PMID:17075880
- Vangl2 (VANGL planar cell polarity 2): Vangl2<Lp>/Vangl2<Lp> PMID:11440971

Further genes annotated to more specific terms (8):
- Chtop (chromatin target of PRMT1)
- Dhx35 (DEAH-box helicase 35)
- Dnah11 (dynein, axonemal, heavy chain 11)
- Ltap1 (lipid transport auxiliary protein 1)
- Morc2a (microrchidia 2A)
- Polb (polymerase (DNA directed), beta)
- Rpgrip1l (Rpgrip1-like)
- Tulp4 (TUB like protein 4)
